serotonergic neuron axon guidance
Gallus gallus, Gene Ontology annotations

The chemotaxis process that directs the migration of an axon growth cone of a serotonergic neuron to a specific target site in response to a combination of attractive and repulsive cues.

Identifier: GO:0036515
Synonyms: 5-HT axon guidance; serotonergic axon guidance
Parent terms: is a axon guidance
Aspect: biological process
Evidence codes: IEA electronic annotation

Genes annotated directly (2):
- FZD3 (frizzled class receptor 3): involved in, IEA
- VANGL2 (VANGL planar cell polarity protein 2): involved in, IEA
